Organism: Bos taurus
Source: Gene Ontology annotations
Aspect: biological process
Evidence codes: IEA electronic annotation

Genes annotated directly (1):
- SIX3 (SIX homeobox 3): involved in, IEA

GO term: neuroblast differentiation
The process in which a relatively unspecialized cell acquires specialized features of a neuroblast. There are at least four stages through which the pluripotent cells of epiblast or blastula become neuroblasts.
Identifier: GO:0014016
Parent terms: is a cell differentiation; part of generation of neurons
